Organism: Homo sapiens
Source: Harmonizome dataset WikiPathways Pathways
Set type: pathway

Genes (71):
- MIR29B1 (microRNA 29b-1)
- MIR145 (microRNA 145)
- MIR330 (microRNA 330)
- MIR21 (microRNA 21)
- MIR34C (microRNA 34c)
- MIR29C (microRNA 29c)
- MIR542 (microRNA 542)
- MIR15B (microRNA 15b)
- MIR19A (microRNA 19a)
- MIR421 (microRNA 421)
- MIR203B (microRNA 203b)
- MIR3074 (microRNA 3074)
- MIR372 (microRNA 372)
- MIR497 (microRNA 497)
- CCND1 (cyclin D1)
- ATM (ATM serine/threonine kinase)
- MIR106B (microRNA 106b)
- MIRLET7A1 (microRNA let-7a-1)
- TP53 (tumor protein p53)
- MIR374C (microRNA 374c)
- MIR18A (microRNA 18a)
- MIR27A (microRNA 27a)
- CCNE1 (cyclin E1)
- CCND3 (cyclin D3)
- MIR449C (microRNA 449c)
- AOPEP (aminopeptidase O (putative))
- MIR195 (microRNA 195)
- MIR373 (microRNA 373)
- MIR203A (microRNA 203a)
- MIR20A (microRNA 20a)
- E2F1 (E2F transcription factor 1)
- CDK6 (cyclin dependent kinase 6)
- MIR449A (microRNA 449a)
- MIR450A2 (microRNA 450a-2)
- MIR92A1 (microRNA 92a-1)
- MIR222 (microRNA 222)
- MIR23B (microRNA 23b)
- MIR181A1 (microRNA 181a-1)
- MIRLET7D (microRNA let-7d)
- MIR450B (microRNA 450b)
- MIR424 (microRNA 424)
- CREB1 (cAMP responsive element binding protein 1)
- MIR221 (microRNA 221)
- MIR16-1 (microRNA 16-1)
- MYC (MYC proto-oncogene, bHLH transcription factor)
- MIRLET7B (microRNA let-7b)
- CDC25A (cell division cycle 25A)
- MIR24-1 (microRNA 24-1)
- MIR371A (microRNA 371a)
- MIR374B (microRNA 374b)
- MIR181B1 (microRNA 181b-1)
- CDKN1B (cyclin dependent kinase inhibitor 1B)
- MIR34B (microRNA 34b)
- MIR503 (microRNA 503)
- MIR143 (microRNA 143)
- MIR25 (microRNA 25)
- CDKN1A (cyclin dependent kinase inhibitor 1A)
- H2AX (H2A.X variant histone)
- MIR23A (microRNA 23a)
- RAD52 (RAD52 DNA repair protein)
- MIRLET7F1 (microRNA let-7f-1)
- MIR17 (microRNA 17)
- MIR29A (microRNA 29a)
- MIR223 (microRNA 223)
- MIR449B (microRNA 449b)
- MIR93 (microRNA 93)
- MIR100 (microRNA 100)
- MIR27B (microRNA 27b)
- ABL1 (ABL proto-oncogene 1, non-receptor tyrosine kinase)
- MIR210 (microRNA 210)
- MIR19B1 (microRNA 19b-1)

Set: miRNAs involved in DNA damage response(Homo sapiens)
Link: http://www.wikipathways.org/instance/WP1545_r84697
